# Multiple mitochondrial DNA deletions

Organism: Homo sapiens
Source: DisGeNET, all sources
Class: Finding

Score 0.1 to 0.3 (6):
SLC25A4, TYMP, POLG, POLG2, RRM2B, TWNK

UMLS: C3277376
